Mast cell, Scalp
Homo sapiens, CellMarker 2.0

Cell Ontology: CL:0000097
Papers: Profiling the human hair follicle immune system in lichen planopilaris and frontal fibrosing alopecia: can macrophage polarization differentiate these two conditions microscopically?. The British journal of dermatology 2019 (PMID 31883384)
Tissue: Scalp
Condition: normal

Marker genes (1):
- cKit: experiment (PMID 31883384)
